prkcda
Danio rerio, FishEnrichr library GO Biological Process 2018

Set type: genes annotated to a Gene Ontology biological process

Genes (53):
- mknk2a (MAPK interacting serine/threonine kinase 2a)
- ttbk2a (tau tubulin kinase 2a)
- hunk (hormonally up-regulated Neu-associated kinase)
- pimr53 (Pim proto-oncogene, serine/threonine kinase, related 53)
- prkaa1 (protein kinase, AMP-activated, alpha 1 catalytic subunit)
- pimr59 (Pim proto-oncogene, serine/threonine kinase, related 59)
- si:ch211-202m22
- pimr62 (Pim proto-oncogene, serine/threonine kinase, related 62)
- snrkb (SNF related kinase b)
- si:rp71-17i16
- pimr46 (Pim proto-oncogene, serine/threonine kinase, related 46)
- si:ch73-374l24
- pimr66 (Pim proto-oncogene, serine/threonine kinase, related 66)
- pimr55 (Pim proto-oncogene, serine/threonine kinase, related 55)
- fgfr1a (fibroblast growth factor receptor 1a)
- pimr51 (Pim proto-oncogene, serine/threonine kinase, related 51)
- ttbk2b (tau tubulin kinase 2b)
- mknk2b (MAPK interacting serine/threonine kinase 2b)
- mapkapk5 (MAPK activated protein kinase 5)
- pimr47 (Pim proto-oncogene, serine/threonine kinase, related 47)
- pimr67 (Pim proto-oncogene, serine/threonine kinase, related 67)
- pimr56 (Pim proto-oncogene, serine/threonine kinase, related 56)
- stk10 (serine/threonine kinase 10)
- nlk2 (nemo-like kinase, type 2)
- wnt11 (wingless-type MMTV integration site family, member 11)
- pink1 (PTEN induced kinase 1)
- runx1t1 (RUNX1 partner transcriptional co-repressor 1)
- pimr60 (Pim proto-oncogene, serine/threonine kinase, related 60)
- pimr54 (Pim proto-oncogene, serine/threonine kinase, related 54)
- LOC101882006
- stk11 (serine/threonine kinase 11)
- flt4 (fms related receptor tyrosine kinase 4)
- cdk21 (cyclin-dependent kinase 21)
- pimr65 (Pim proto-oncogene, serine/threonine kinase, related 65)
- pimr75 (Pim proto-oncogene, serine/threonine kinase, related 75)
- pimr58 (Pim proto-oncogene, serine/threonine kinase, related 58)
- si:ch211-195b13
- mast1a (microtubule associated serine/threonine kinase 1a)
- LOC795735 (serine/threonine-protein kinase pim-1-like)
- pimr64 (Pim proto-oncogene, serine/threonine kinase, related 64)
- camk1a (calcium/calmodulin dependent protein kinase Ia)
- LOC568866 (serine/threonine-protein kinase pim-1-like)
- pimr201 (Pim proto-oncogene, serine/threonine kinase, related 201)
- pimr48 (Pim proto-oncogene, serine/threonine kinase, related 48)
- pimr209 (Pim proto-oncogene, serine/threonine kinase, related 209)
- cdk20 (cyclin dependent kinase 20)
- camk1b (calcium/calmodulin dependent protein kinase Ib)
- mapkapk3 (MAPK activated protein kinase 3)
- snrka (SNF related kinase a)
- pimr63 (Pim proto-oncogene, serine/threonine kinase, related 63)
- pimr68 (Pim proto-oncogene, serine/threonine kinase, related 68)
- LOC100333446 (serine/threonine-protein kinase pim-2-like)
- pimr50 (Pim proto-oncogene, serine/threonine kinase, related 50)
